Phenotype: normal growth on stavudine
Species: Schizosaccharomyces pombe
Database: PomBase single-locus phenotype annotations
Description: A phenotype in which vegetative cell population growth is normal (i.e. indistinguishable from wild type) in a medium containing stavudine.
Identifier: FYPO:0007813
Synonyms: normal cell population growth in presence of stavudine; normal cell population growth on stavudine; normal vegetative cell population growth on stavudine
Parent terms: is a normal vegetative cell population growth

Genes whose perturbation gives this phenotype (1):
- cdc45 (DNA replication pre-initiation complex subunit Cdc45): cdc45-3A (amino_acid_mutation, Not assayed or wild type, cell growth assay) PMID:34108240; cdc45-3D (amino_acid_mutation, Not assayed or wild type, cell growth assay) PMID:34108240
